Apoptosis inhibitor survivin (BIRC5)
Therapeutic Target Database, clinical trial target

Gene: BIRC5
Synonyms: Survivin; IAP4; Baculoviral IAP repeat-containing protein 5; Apoptosis inhibitor 4; API4
Class: Acyltransferase
Function: Component of a chromosome passage protein complex (CPC) which is essential for chromosome alignment and segregation during mitosis and cytokinesis. Acts as an important regulator of the localization of this complex; directs CPC movement to different locations from the inner centromere during prometaphase to midbody during cytokinesis and participates in the organization of the center spindle by associating with polymerized microtubules. Involved in the recruitment of CPC to centromeres during early mitosis via association with histone H3 phosphorylated at 'Thr-3' (H3pT3) during mitosis. The complex with RAN plays a role in mitotic spindle formation by serving as a physical scaffold to help deliver the RAN effector molecule TPX2 to microtubules. May counteract a default induction of apoptosis in G2/M phase. The acetylated form represses STAT3 transactivation of target gene promoters. May play a role in neoplasia. Inhibitor of CASP3 and CASP7. Isoform 2 and isoform 3 do not appear to play vital roles in mitosis. Isoform 3 shows a marked reduction in its anti-apoptotic effects when compared with the displayed wild-type isoform. Multitasking protein that has dual roles in promoting cell proliferation and preventing apoptosis.

Drugs by highest clinical status
Phase 3: ISIS 23722 (modulator)
Phase 2: SurVaxM (inhibitor)
Phase 1/2: CV-9201
Phase 1: EZN-3042 (modulator)
